# phospholipid-hydroperoxide glutathione peroxidase activity

Organism: Saccharomyces cerevisiae S288C
Source: Gene Ontology annotations
Aspect: molecular function
Evidence codes: IDA direct assay; IEA electronic annotation; IMP mutant phenotype

Catalysis of the reaction: a hydroperoxy polyunsaturated fatty acid + 2 glutathione = a hydroxy polyunsaturated fatty acid + glutathione disulfide + H2O.

Genes annotated directly (3):
- GPX1 (glutathione peroxidase GPX1): enables, IDA PMID:11445588; IMP PMID:11445588; IEA
- GPX2 (glutathione peroxidase GPX2): enables, IDA PMID:11445588; IMP PMID:11445588; IEA
- HYR1 (peroxiredoxin HYR1): enables, IDA PMID:11445588; IMP PMID:11445588; IEA

Identifier: GO:0047066
Parent terms: is a peroxidase activity
